Organism: Homo sapiens
Source: MSigDB 2026.2.Hs, Human Phenotype Ontology

Members (60):
ALG12, ALG9, AMOTL1, ANKRD11, B3GLCT, BAP1, BMP4, BPNT2, BRCA1, BRD4, CACHD1, CDC42, CHASERR, CHSY1, CILK1, CRIPT, CTCF, DHCR7, EFTUD2, EIF4A3, ERI1, ESCO2, FGFR2, FLNA, FLNB,
FRA10AC1, GATA4, HDAC8, HEATR3, HOXA13, HYAL2, KCNH1, LEF1, LONP1, MAU2, MED16, MEGF8, MGAT2, NIPBL, NKX3-2, NOG, PTRH2, RAD21, RAD51C, RECQL, RRAS2, SHMT2, SIN3A, SLC26A2, SLC6A1,
SLC6A11, SMC1A, SMC3, TBX5, TFAP2A, TP63, WDR26, ZC4H2, ZIC3, ZNF462

Set: HP_DEVIATION_OF_THE_THUMB
Deviation of the thumb. Displacement of the thumb from its normal position. [https://orcid.org/0000-0002-0736-9199]
Exact source: HP:0009603
